Factor: ZNF92 (zinc finger protein 92)
Species: Homo sapiens
Database: GTRD 20.06
Method: at least one ChIP-seq meta-cluster of the factor in the promoter, -1000 to +100 bp from the transcription start site

Bound genes (1659):
ARAF, DNAJC17, TMCC2, GFER, TXNDC12, KANSL1, NINJ2, LST1, NEMF, RPS4XP20, NR2F6, LINC00427, ENSG00000223403, ASAP1, MAGI2-AS3, NDUFV2, TRAF4, LINC01844, PLAGL2, S1PR4, DMGDH, MYLK, FAM220A, DPF1, CSRNP1,
SSC5D, ENSG00000213778, MIR548AW, EEIG1, RPL27A, LDLRAP1, PRKRIP1, TRIM26, MTF1, TMEM229B, SLC9A5, MSANTD3, ZMIZ1, KANTR, MAGED2, ENC1, ACTR3B, FHAD1, ENSG00000250966, SEMA6B, EBF3, SH3BP1, MSN, ARMH1, ENSG00000267519,
CACNA1A, RNA5SP180, ENSG00000283525, SEC23IP, SMAD3, VTRNA2-1, ENSG00000273654, ANPEP, COL17A1, IMMP2L, NRXN1, SPSB1, SRP14-DT, ARHGEF1, PNPLA5, UNC13D, TG, DOLPP1, PPP1R13L, CACNA2D4, APBB2, STK40, ENSG00000253852, RAC2, LRRC43,
DKK3, TNFRSF18, MFNG, PROC, ACTN3, AC147067.2, ZDHHC12, ENSG00000275693, RNU6-810P, BBOX1-AS1, MIR4425, PLEKHA7, HMG20B, ATF7IP, ATAD1, FIBCD1, SIRPA, PLA2G6, OCEL1, RPL6P28, PMEPA1, SETD1A, PLXND1, LOC105370645, CTNNBIP1-AS1,
CRISPLD2, ENSG00000272714, ARIH2, CYTH4, VSTM4, SHOX2, ENSG00000213999, COASY, ENSG00000260565, DOK4, BBC3, KRT42P, ENSG00000257545, BPIFB3, LOC124906209, ZFYVE19, ACTR10, BTBD19, SMARCC2, LINC02140, PPP1R9A, CDK19, AC115099.1, DPP7, MTFP1,
MACROD1, PRKAG2, SIGLEC1, SUPT4H1, FCGRT, GOLGA1, ALDH8A1, LINC00592, SYNGR3, ZFYVE28, LINC00974, UBE2CP2, PLD4, POM121, ZNF746, C1orf167-AS1, CFAP119, ENSG00000261606, STARD3NL, MAP2K3, ENSG00000270954, AC018695.6, DNMT1, PHC2, SCFD1,
PTK6, AC005606.2, PALM, AL807752.2, ADAMTSL4, MBLAC1, ZDHHC24, HIPK4, LOC124905594, ENSG00000279562, PLAUR, LINC02777, NCOR2, GARIN1B, CALD1, GNA15-DT, TMC8, MIR378E, TMEM9, PRKD2, ASS1, ELOVL6, SLC22A5, ENSG00000283221, AC015912.1,
POLR1G, ABCA7, LINC00856, TRAPPC3, SPATA3-AS1, EFHC1, ZNF514, ASTILCS, AP000879.2, AC012291.2, AL357033.3, IFT122, NR5A1, MIR762HG, PACS2, TMEM161A, COX6CP5, ADGRG1, COLGALT1, AC016405.1, RHOBTB2, ERCC5, NKD1, Metazoa_SRP, TFB1M,
TRPM1, AP001267.4, ANKRD18B, PDE4B, GTF2H4, LRP8, CPA5, CDC42BPG, CNIH3, STRA6, RASGRP2, HPD, FSCN1, MDS2, ACVR1, NKILA, BCL11B, EMX2OS, GRK6, CROCC, ADAP2, HTR6, TEDC2, OPRL1, FBXO17,
ENSG00000258446, CCDC22, CYB5R3, SNX29, AL357936.1, GTPBP3, HPN-AS1, TMEM35B, CFL1, RSPH14, ZNF475, AC018521.7, DHRS3, LGR6, IFI30, CRYBA4, SH2D2A, ENSG00000280339, SCUBE1, TEAD1, DDX23, GPR107, LINC01132, RAI1, MEGF9,
PGLS, COL16A1, KRTAP5-AS1, SLC8A2, CIITA, PDE4A, SLF2, GPATCH2, USP3-AS1, LIMS1, CLEC19A, ADAMTSL5, ENSG00000250835, AC012615.4, RARB, DNHD1, GRAP2, ENSG00000227028, FBXO44, LINC02884, SLC44A4, ENSG00000158747, ALPL, PRKACA, PIDD1,
HGSNAT, GMDS, SNAP23, CNTD1, AC094104.2, TNIP1, SUGCT, NAXE, ANAPC1, TENM4-AS1, CAMK1G, VPS13D, RNU6-664P, FAM193B, LINC02028, TRAPPC9, ENSG00000254979, TRPM6, LINC00323, AC016586.1, C3, SLC67A1, PADI2, ENSG00000205105, P2RX5-TAX1BP3,
NFYC, AC007216.2, ENSG00000237298, ANAPC15, SAMD4B, SLC2A1-DT, SLC38A10, CERKL, RARS1, DDX54, CNGB1, CATSPER1, DCTPP1, MTHFSD, SSBP3, GEM, ENSG00000243538, ENSG00000283229, NYAP1, PGK1, ZNF71, ZBTB47, FAH, CTSA, UBA1,
ABTB1, TNIK, MELTF, ENSG00000258776, DNM2, PDXP, TUB, ENSG00000254275, ATE1, ICAM1, ARHGEF10L, SASH1, MIR3181, TEFM, AL162151.1, WDR73, GTF3C1, REX1BD, SLC4A3, LCTL, RNA5SP276, NIFKP9, SPEG, CCDC117, NMT1,
AL391863.2, ARHGAP40, CCNQ, IL20RB, TTI2, TMUB2, PTRHD1, IQSEC1, LMTK3, PIGBOS1, LOC105372295, TMC6, LOXL4, BSN, TLE6, ENSG00000267209, ENSG00000228643, NKAIN4, ENSG00000230526, GTF2F1, ARHGEF19, UPP2, LRRC34, CCL2, AL355483.2,
COL27A1, HLA-DPB1, AC008667.1, NR6A1, TDRD10, DIO2, AOX1, MIR4276, ADGRG6, SIRT1, AKAP19, HM13-AS1, MEMO1, TCF3, PMVK, ERBB3, FLRT3, EFNB3, TTYH2, LINC00620, MIR4487, CCDC85C, ENSG00000230084, AC009137.1, DRAM1,
ZNF628, CALM1, EML3, AL118508.2, WNT5A, FURIN, NDUFB7, AL022323.2, RGS19, KIAA0319, CDC5L, AC004825.2, PKD2L2, TRPV4, GAMT, SIPA1L3, AL663074.1, TMEM143, SPATA17, AC137936.1, ZDHHC3, SEMA4A, GATAD2A, ENSG00000258101, ROM1,
SCAND3, ATP2C2, CA9, SPOCD1, AL139246.5, DOCK7-DT, AIFM3, KIF3A, MEIS3, ZCCHC18, CGB5, TTLL5, TECPR2, FIBIN, CTDSP1, VSTM2L, ITGB4, AOAH, AKNA, GPBP1L1, ENSG00000251108, THUMPD2, SLC16A3, SLC60A2-DT, LOC105370802,
GTF2E1, TRMT1, SYNPO, HMGA2-AS1, MIR4259, LINC03122, FSIP1, RNU7-124P, MAFK, PEX14, CCN5, TMEM120A, PDGFRB, LINC00339, TOB1-AS1, PRKAR1B, WARS1, GOLGA3, GRB10, SCN8A, FZD4, LINC01567, SYMPK, DHCR24, GLP2R,
ENSG00000279601, RN7SL449P, B3GNT3, ENSG00000261190, KSR1, CD276, RAB35-AS1, ENSG00000215483, GAS7, EEFSEC, RPS6KL1, DDB1, PIANP, AL513412.1, PLEKHG5, PTPN1, FZD4-DT, CAPN2, EVA1B, ENSG00000177337, SH3BP2, PSMD13, VAMP5, TTLL7, AK8,
ENSG00000271959, ENSG00000280453, SPPL2C, NPHP4, DEGS2, PPEF1, RN7SL261P, PELATON, FERMT3, GPR35, ADAMTS9-AS1, EIPR1, ERGIC1, HAPSTR1, QPCT, NAE1, GUF1, PAK4, SPRYD7, DOCK2, PADI4, ENSG00000197182, LOC102546299, MIR6745, IL7R,
CERCAM, PDE7B, RN7SL328P, QKI, KIF19, ACP7, TFEB, PUM3, ENSG00000214089, LUCAT1, SETDB2, TRIM32, SCML1, TUFM, SAMD14, RSRC1, CPNE7, RNU5A-1, MIR4725, ENSG00000230953, ZNF839, PPP1R10P1, ASAH1, FSTL5, C1QTNF5,
SUSD3, GCSIR, TSC1, RPA1, ACTN4, CNPY4, ISOC2, VMP1, ZSCAN25, TMEM98, MPRIP, TKT, COA4, SRC, ANKS6, SRRM2, TJP2, LINC01068, GNAI2, MIR137HG, CTIF, LINC00051, LOC105370024, CRB2, AL603840.1,
LINC01234, FILIP1L, SF3A2, ENSG00000254223, GFPT2, SPINT2, PLEKHG2, SDC3, MIR3619, SLC25A29, BHLHE22-AS1, SPHK2, PRMT9, MAMDC2-AS1, RHBDF1, TMEFF1, ENSG00000228956, CYP46A1, ANTXRL, LINC01909, ZNF668, SYPL1P2, AC004257.1, CPSF1, ACTA2,
ABCB9, AL357140.2, POLR2F, ENSG00000237379, ELOVL1, AARS2, DUSP10, CCDC159, PPP2R2C, AJ009632.2, SUCLA2, ENSG00000279161, AC002401.4, SNORA70G, RHBDL1, MLH1, CNN2, PEPD, ATXN1, AC005387.2, ENSG00000272894, AC018653.1, DPP9, ARSI, CYLD-AS1,
TMED10, PMCH, STARD10, RELB, DHRS13, PPARGC1B, GP9, C19orf25, LOC124903398, LZTS3, CUTC, SPAG1, PCNX1, ENSG00000283382, ST6GALNAC6, POLM, NRXN3, STK10, PDLIM5, LOC128071543, ENSG00000213032, GDPD5, FOXA3, KEAP1, ENSG00000237945,
MDFI, MTCL2, EDEM3, AC005256.1, ENSG00000260927, OSGIN1, ENSG00000251405, ENSG00000213740, SUB1, AC024610.2, OSBPL10, ISYNA1, ENSG00000250644, AKT1, PGPEP1, LOC124900316, ENSG00000236549, CES3, ENSG00000188365, PLPP1, ENSG00000226239, ENSG00000280115, CDH4, CELF5, BCAN-AS2,
ATP5MC1, CDC25B, SEMA4B, CNN1, IGSF21, CARHSP1-DT, OSBP2, GBA1, PLEKHG7, CFAP157, FP325332.1, ITGA1, MIR1302-7, TEX38, COL14A1, AC073842.2, WIPF2, ESAM, RPL12P25, CEP295NL, ZC3H14, LOC100287290, NAIP, LPP, VPS37D,
CCDC194, LINC01503, ENSG00000229670, CASTOR3P, PKP3, AL353651.1, BTG2, AC068580.1, MLLT1, SLC25A20, AP003059.2, C2orf72, SYTL1, MARK4, AC068473.5, PTK2, PPP1R7, ENSG00000228776, AC019254.1, LINC00852, APC2, SLAMF8, OGG1, RNF40, CEMIP,
ENSG00000250727, RAB27A, ENTPD4, RN7SL181P, FXYD5, CFAP73, NUCKS1, RIPK1, SLC60A1, IFIT2, AC011471.2, OTUB1, MT2A, LINC01775, TMEM200B, HSF4, GPR199P, RASL12, HSPB7, IL1RAP, CRACR2B, BTG2-DT, ADGRB2, SLC7A10, HGFAC,
AK1, ALK, RNA5SP305, SH2D3A, TPRG1, LONP1, RPS18, INF2, MTND4LP2, ZNF550, ENSG00000271385, MAML2, GOT1-DT, RGS3, DRAP1, STAP2, ENSG00000215381, MIR99AHG, KISS1R, ZNF474, PHF19, STARD4-AS1, METTL14-DT, SLC25A42, ENSG00000249372,
ALKBH1, NICOL1, ENSG00000250629, ALDOA, ALDH1A1, CGB8, RPL35AP6, P2RY6, FBXW4, TYK2, SELPLG, NDST1, WASF2, CREB5, MRPL34, GANC, LOC124900217, AC026358.1, ENSG00000258285, RNU4ATAC11P, AP001160.2, BCL7A, POLD4, MRTO4, ENSG00000279966,
CACNG5, MYL6B, BMPR1B, ENSG00000245552, EWSAT1, SRRD, AC120024.1, SPATA20, TMPRSS6, ENSG00000271784, EIF2B2, SERINC5, RBMS3-AS3, Z83851.2, TPRA1, SLC43A1, ELANE, SPATA2, SEPTIN9-DT, MIR4672, AKR1C3, NOL4L-AS1, G2E3, CDV3, CCDC12,
AC008676.1, RPL7L1, EPS8L1, AC118344.1, MIR8060, AC090679.2, SAMD11, MIR4273, TTC39A, TMEM240, DENND2B, AKT2, ATPAF1, MIDN, ENSG00000252200, PIM3, PLOD1, SEMA4F, TNS1, ENSG00000249290, ATIC, ENSG00000248423, AC010336.2, RNF220, GADD45B,
SCAMP4, LRRC8D, DAP3, USP35, RASL10A, CATIP-AS1, FAM3D-AS1, CREM, AP003181.1, NTRK1, PABPC1, RNU6-545P, ENSG00000237585, ITK, CBLN3, RNU2-72P, CHN2, CARHSP1, SH3KBP1, AC024084.1, C11orf68, SPG21, ECHDC2, PRDM11, AC009486.1,
ATP5F1A, SDC4, SLC29A3, PLEKHA6, AMPD3, CST6, AL117335.1, TRAC, GPR137, GMFG, EPS15, MYO15B, NUP153, RPS15AP30, RNU6-1066P, TGFBR3L, ZGLP1, PLAC9P1, FAM174B, CDH23, RNF44, AP001025.1, AC026469.1, Z97653.1, ENSG00000257137,
LINC02909, MTMR9LP, AC012560.1, HSD11B1L, ENSG00000226580, AC006116.6, AC004528.1, AC022031.1, LASP1, PRR5, BCS1L, GRB7, TOX2, PLAAT3, SEPTIN9, NDUFB10, ATP6V0E2, AL355803.1, HIRIP3, CENPU, PPM1H, SAFB, CADPS, SMASR, POLQ,
TJP3, PLEKHM1, ZNF536, SIX3, ENSG00000260874, RPS25P3, Y_RNA, RCOR3, TLE5, PRR16, SIRT3, SNORA63, MRTFB, ASXL1, TFCP2L1, AL049780.2, ZNF737, RPL18, ENSG00000231369, ENSG00000235196, FOCAD, ENSG00000226435, CUX1, BCAS4, SLC39A3,
VARS2, GALNT6, HENMT1, ISM1, TESC, HSPA12A, RNU6ATAC18P, LINC01470, KXD1, RBMS3, ENSG00000224459, NLRP14, NDUFA6, KANK2, HAPLN4, TNPO2, SNAPC2, SPTBN2, PRRT3, EMP1, GPR17, CCDC78, AC103691.2, MIR27A, LINC01778,
AL591212.1, RERE, KIF15, PTPRA, MIR4767, TAF6L, NUAK2, UBFD1, CMTM8, TKFC, IL31RA, CCDC178, FAM114A2, LOC100421400, PROSER2, ENSG00000272459, SNN, TUBA1C, MTND4P2, MIR6089, AC005479.2, MVB12A, PLD3, AC016027.1, PPP2R2A,
APRT, ECH1, MIR4300HG, ANKS1B, LIPG, SH2D5, DHX16, MAN1C1, KANSL1-AS1, ELN-AS1, CYLD, AC116366.1, RNU6-1271P, WNT4, CNTN2, CYB5B, HM13, IQCE, FLII, PARP15, EFCAB12, PCBP1-AS1, ENSG00000277795, OVOL1, RANBP17,
RPL13AP27, TAF6, AF124730.1, TMEM40, FGFR4, ARID3A, ITIH4, KCNIP1-OT1, LIMK2, IRF2BP1, TRAK1, AL121885.3, EMC2, UBE2L5, MYOM2, RNU7-88P, ARHGAP45, AL160408.5, ZNF606, FSD1, CDC42EP2, SLC6A6, BAIAP2L2, SEPTIN2, TLK1,
AC051649.1, KHDRBS3, POLDIP3, CPNE2, PLCD1, LAG3, ENSG00000279181, PNPLA6, B4GALT4, AL512444.1, AOPEP, AC011379.1, RNU6-16P, KLC3, F2RL1, AC108488.2, KLF11, MIR589, ARHGEF15, PRR15, ETV4, OSM, PEX13, CDC42EP4, KRT15,
ARVCF, TNKS, AL353593.1, TM6SF1, SRPK1, STK17B, HJV, HSPB8-AS1, HPS4, RIN2, PPIA, SNORD13, AC009102.1, BTBD9, MCFD2, STARD9, MIR3189, EYA2, EML1, IL40, MTCH2P1, RNU6-383P, TMED7-TICAM2, SYT8, IL12RB1,
MCC, PTPA, NLRP1, SLC4A11, PDE2A, RNU6-777P, SLC35E1, TMEM119, ATP13A2, GPN2, ENSG00000240216, ERAS, RILPL2, TIGD1, RBX1, EGFL7, PDE4C, AC096992.2, GPR161, ADAMTS14, AL137024.1, ENSG00000253390, MKNK2, MAD1L1, AC009269.3,
CAND2, ENSG00000267737, CHRD, PPP1R1A, PKN1, FGFR1, NAV2, MEAF6P1, MIR4497, RMND1, SHFL, CAPN12, MIR365BHG, SLC12A4, ENSG00000249028, CTDP1, AL137027.1, TM4SF1, NOL4L-DT, RNU2-63P, LOC124900275, PAX5, CNOT8, AL109976.1, PSMB3,
SPTLC1P1, MEGF8, RGL2, ENSG00000254860, VASN, CAB39L, ENSG00000215380, RNU6-815P, RABGGTA, MIR1238, TMEM59L, AL161785.2, ALOX5, CTSD, ENSG00000244541, ADCY1, NUCB1, CAPZA1P3, ABHD14B, PCDH12, TCOF1, AL021153.1, FAM110A, NDUFA3, IFI27,
URAHP, AC010319.3, SLC25A37, ENSG00000261429, ZNF24, EHBP1L1, AC009093.6, CDH6, TBC1D10A, ENSG00000230849, ARPC4-TTLL3, LOC124901527, MIR583HG, BRD2, NIPSNAP1, TMEM151A, CCDC71, ERCC1, DOCK7, LCP2, C1QTNF8, NATD1, CLK3, MMP2, SEMA3F,
AC093620.1, FBXO21, PACSIN3, SLC30A3, RAB14, ENSG00000230997, ENSG00000230051, ALDH3B1, SMCO4, TXN, GALNT10, ENSG00000267082, LINGO1, LINC02323, AL592295.4, FBXW2, ENSG00000228548, TM4SF1-AS1, ENSG00000260877, ADAMTS18, PIK3R2, KSR2, XRRA1, PLPP3, RAPH1,
ENSG00000232474, AC073525.1, LOC100420647, GCC2, ENSG00000241464, PCDH1, NLRX1, ATP5F1D, MDGA1, DNAJB12, ENSG00000226193, HPS1, ARHGEF16, ENSG00000236146, TMEM53, NEDD4L, GALE, INTS6-AS1, SRCIN1, GORASP1, ZNF234, RANBP9, CLSTN1, KIAA1671, EHD2,
ADPRH, PSMF1, DENND3-AS1, EXOSC7, NUDT21, RBM20, ALDH7A1, KIAA1755, LINC02749, PRR22, PDLIM4, SLC8B1, EPOP, EPN3, EMID1, TOR1AIP2, GFI1B, XPO1, AXL, ARX, EXOC7, SLC7A7, DECR1, ENSG00000235997, UGCG,
TRIM59, PDZRN3, RITA1, ENSG00000246095, CHCHD10, HIC1, LSP1, ABR, METTL14, PACSIN1, MRPL53P1, NXPH3, COQ8B, ATG4D, PNP, SCUBE1-AS1, TSPAN18, BRAP, ANKRD24, PHF7, ATG16L1, EXD3, ENSG00000230955, ANXA3, OPA3,
NDUFS5, NT5DC3, RHOF, ENSG00000269172, NELFB, ENSG00000229931, ENSG00000245468, KRT7, TCEA1, AC005379.1, TOGARAM2, ENSG00000282836, RDH13, HEXD, UBE2V1, RNF14, RNLS, SFI1, Vault-3, CIDECP1, SRXN1, CXXC5, MFSD12, SLC15A3, CFAP45,
SACK1G, LNX1, AC074389.3, LOC124902477, MIDEAS, DVL3, POLR2F-AS1, ARPC4, TINAGL1, ENSG00000267059, PLEKHB1, RIN3, N4BP2L2, ASXL2, GTF2IRD1, SIX3-AS1, DNAI4, SHKBP1, ENSG00000063587, DTL, TMEM91, ENSG00000223478, ZFAND4, OR4E2, MYO18A,
C3AR1, PRMT1, AC020658.2, RN7SL636P, WDR38, LRRC4C, ENSG00000259045, CFAP69, ITGA3, PHLDA2, ENSG00000250159, LITAF, TSSC4, ADTRP, AL513477.2, AC005736.2, SIRT6, MIR345, LMNA, TCTN3, MAP3K11, TPM4, SLCO4A1, AL161785.3, TBCEL,
LOXL1, AF107885.2, MIR3681HG, RASAL1, GPRIN1, TXNRD1-AS1, FAM174C, SHD, LINC02971, ENSG00000283234, EARS2, PTPRU, IL21R, CRK, CORO1C, RNA5SP505, BMP7, IER5, AL136115.1, CAD, ADAT3, HDAC1, EVA1C, NCAN, CPEB4,
CLMN, ENSG00000280284, ENSG00000279881, SMAGP, ADORA2A, GCNT2, MAMDC2, ADORA1, RGR, TATDN2, AZIN2, MAP4K2, SNX19, CSF3R, LILRB1, KCNJ5-AS1, REXO1, TTC17, KCNN1, TMEM9B, TBX6, RAC1, ENSG00000279753, DNAH11, MYO1B,
EWSR1P1, EPHB3, DIAPH2, ANAPC5, FCHO1, SNRNP25, MAP1S, CELSR1, LPP-AS2, MIR23A, AL354919.2, ECE1, PHETA2, DNAJC6, AHCY, GPX8, ENSG00000255517, STH, WDR83, SMUG1-AS1, AL450267.1, ENSG00000230212, TMED7, KISS1, NAA35,
GDF15, PC, ENSG00000213046, AL020994.3, HNRNPA2B1, TNFRSF10B-AS1, DYSF, NT5C2, TTLL3, SYT3, B4GALT1-AS1, ENSG00000213082, LFNG, SLC36A4, TULP1, ENSG00000267446, PRKCD, ARMH4, SMUG1P1, AKR1C7P, ACOT8, UBE2Q1, SLC23A1, SCNN1A, PDLIM7,
MTURN, LRRC25, IFITM9P, NMRK2, RBMS1, SGSM1, DPP3, PHYHIP, RASSF8-AS1, SLC60A2, PLIN3, DESI2, TPST2, RBPMS, RNASEH2B, ROBO4, NMNAT1, RBM47, WHRN, CRX, MAST3, RN7SKP140, SLC7A6, CACTIN, AC022098.4,
AC068389.2, MIEF1, AC097358.2, PKMYT1, CD81, DAB2IP, NFIC, LOC101929413, FBXO2, TRIOBP, SLC4A5, GRK3-AS1, SWSAP1, HMCN2, TGFBR2, ARF1, STAT6, TAGLN, MTND3P2, CASTOR1, AL031651.2, PLCXD2, KANK3, RPL10P12, COX11,
PDLIM1, GEMIN4, SNHG5, SCHIP1, PELI3, PRR5-ARHGAP8, AC022146.2, ITGBL1, BZW1, NEK6, TGFBI, FXN, ENSG00000280155, PABIR1, ENSG00000280354, LSR, PBX1, CDK9, CSF2, FBXL19, MIR4734, PHYH, PPP1R14B, TMEM125, PES1P2,
ZBTB20-AS1, NOTO, ENSG00000261235, ASPHD1, GRIN3B, INCENP, METTL13, TIPE1, RPL13P2, CYGB, TRMT61B, CFAP57, ENSG00000279752, ENSG00000214669, ENSG00000237073, PHTF1, ZNF579, NCOA6, Z98200.1, APBA3, TEK, AC084864.1, RNH1, MIA, FBLN2,
DHX37, CDRT4, ARHGAP27, PASK, TCP11, HAGHL, ENSG00000279179, CEACAM19, AL365181.3, LINC01270, RNU7-140P, ENSG00000279810, ENSG00000269095, PRSS27, SLC39A12, BCL9L, KIF16B, ELFN2, POLE2, NES, ENSG00000260976, SLC2A1, MYO15A, NEDD1, RAD21,
LMNTD1, PRR29, SEPTIN5, TIGD2, PEX5, TEDC1, OLMALINC, PTPRS, BHLHE40-AS1, STING1, ENSG00000230216, MARCHF10, CHDH, KCND1, ENSG00000280359, ENSG00000225931, SSUH2, RAB3IL1, HPN, TRIB3, CALM3, RFFL, NELFA, DENND3, PHYHD1,
KIF12, FLNB, PLA2G4C, LOC101929494, PRCD, BEGAIN, ENSG00000249766, BAIAP2, VWA8-AS1, P2RX5, CREBRF, LINC00857, PPP1R14B-AS1, NWD1, ENSG00000259265, POLR3K, PRLR, SMYD4, HACD4, LIFR, FBN3, APOBEC3B, RNU6-560P, OAS3, CTDP1-DT,
QDPR, KIAA0930, UQCR11, ITGA2B, ZDHHC16, KLHL17, TMEM87A, PEAR1, ACY1
